Transcription factor: POU6F1 (POU class 6 homeobox 1)
Species: Homo sapiens
Database: ChEA3 tissue library, colon
Content: genes co-expressed with the factor in samples of this tissue

Co-expressed genes (300):
PARP6, NARF, KCNN1, MAN1C1, MARK4, DNAH10OS, CTD-2369P2.10, PYGM, MRNIP, ATP8B2, GRIK5, PLCD4, YPEL1, SCN11A, COL28A1, LIX1L, SLC27A1, PLXDC1, USHBP1, SLC26A11, DNAAF9, RILPL1, SCHIP1, CORIN, RALYL,
ARL10, SORCS1, ANKS3, DNAJC18, STX1B, RP11-147I3.1, GRK4, CLEC1B, CFAP58, GNB5, CPT1C, FBXO42, RFTN2, TCEA2, SLC5A5, CCDC154, S100PBP, SEMA4C, CYP21A1P, DNAH17, ADCY10, RPH3A, ZNF844, CPQ, SYN1,
PPP1R3F, PRXL2C, TTC28, ZFP37, ZNF532, P3H1, TBC1D15, KANK3, KLHDC1, ZFP82, STARD9, ZMYND10, TTC21A, CPAMD8, BEND5, YBX3, DENND5A, DNAH2, CYP27C1, AMPH, APBB1, WDR19, ZNF335, RNF112, OAZ2,
ZNF500, ADCY10P1, RP11-382A20.3, IL11RA, CROCC, FBXW10, GID4, LCAT, C16orf96, SRGAP2C, RYR1, MAP7D1, LGI1, RADIL, SLC4A5, PDE1B, CTSF, ZNF333, GABBR1, CEP89, PHTF1, CNGB1, FUT2BP, ADD2, ADAMTS4,
CFAP61, CAPS, GKAP1, SLC25A30, ORAI2, TMEM91, SCART1, NEK10, RBFOX3, SCN4A, DZIP1, CD81, TRAPPC12, NXPE3, KRABD3, ZNF589, DRAXIN, MAP3K12, STARD8, SCN1B, HIF3A, ANKRD18B, RGS16, LDHC, STIMATE-MUSTN1,
ST3GAL2, DNAH8, GARIN1B, RAB29, WHAMMP2, SOBP, DMPK, PDE6B, PALM, FLYWCH1, FAM161A, PPP1R12C, ZNF559, NOS1, NWD1, VWCE, RNF115, THEM4, KLF8, ZNF542P, RSPH10B2, DRC3, HFM1, VWA3A, MPPED2,
WNK3, B3GAT1, ZNF83, MARCHF10, TCF7L1, SCN3B, PLA2G4B, ZNF37BP, FAXC, ZNF548, ICAM4, NPIPA1, ZNF286B, MCF2, HS3ST2, DRP2, PARVB, TRNAU1AP, ZNF560, ABCA9, EEF1AKMT3, GRIN2C, CLK4, TLL1, EBF4,
PHF1, TRIM73, TTC7B, TSPYL3, ADAMTS10, FBLN7, RP11-468E2.4, FKBP14, KLC1, ADCY2, UBAP1L, SGSM2, CYP4B1, ZFR2, SLC26A10P, CLK3, TMOD2, LRRC34, RP4-791K14.2, MYH3, NICN1, ARHGAP15, SNHG28, DTX3, C2orf92,
SCNN1D, ZNF157, RABEPK, CAVIN4, TBC1D1, KCTD15, TRIM63, SYT11, GPR137C, MAP3K3, KDM2B, ZNF251, POLN, MAP3K10, ARHGEF10, CTD-2192J16.17, NXF1, PDCD6IPP2, MOBP, DENND2C, IMPG2, CSRP2, FGF13, CTD-3105H18.14, NIM1K,
DLG4, CDH18, LCA5, HOXD8, CHST10, GSTM2, SPRED3, ZNF266, RIMKLB, FBXW12, SIN3B, GS1-124K5.2, DMWD, TBKBP1, MED17, CEP44, ICA1L, ZNF430, C3orf62, C1QTNF6, LOXHD1, SV2B, MAP4K2, NOVA1, PREX2,
KRABD4, SLC4A8, USP32P2, CASQ1, LDHAL6A, ARRDC2, POTEI, FAM131A, NFX1, JAKMIP2, P2RX5-TAX1BP3, SCD5, FBXO10, CEACAM19, NRXN2, ZNF583, PHC1, CRTC3, KATNAL2, PARP15, TRDN, LEPR, DNAI7, ZNF382, DPF2,
PLA2G2C, ZNF626, SLC22A24, DNMT3A, CERS5, KCNJ14, ZNF667, PLEKHG2, PAN3, ADARB1, GON4L, FBXO24, ZNF674, NTAN1, TJAP1, GOLGA6L4, SZT2, GTF2IRD2B, CNR2, GALNT16, MAGI2, TNNT2, F2RL3, RGMA, SOX5
